# PMC3748992 F5

Organism: Homo sapiens
Source: Enrichr library PFOCR Pathways 2023
Set type: genes read from a pathway figure of a published paper
Resource: https://pfocr.wikipathways.org/

Genes (14):
ACTB, MITF, GNA12, MAPK1, MYL11, DCT, TYRP1, ACTG1, MSN, GNG12, CALML3, TYR, FN1, RAC3

Study: PMC3748992
